# neural crest cell

Organism: Danio rerio
Source: ZFIN single-gene phenotypes, by affected structure or process
Aspect: zebrafish anatomy

A cell of the neural crest. The neural crest is a strip of specialized ectoderm, the neural plate border, which flanks each side of the embryonic neural plate. Neural crest cells are multipotent. Premigratory neural crest cells are found at the neural plate boarder, some of which will undergo ectomesenchymal transition and delamination to form migratory neural crest cells. Most of the cranial and all of the spinal sensory ganglion cells arise by differentiation of neural crest cells.

Genes whose perturbation gives this phenotype (39):
- arl6ip1 (ARL6 interacting reticulophagy regulator 1): (decreased amount) AB + MO1-arl6ip1 ZDB-PUB-120326-14
- atp6v0a1a (ATPase H+ transporting V0 subunit a1a): (early endosome increased amount) ir937Tg + MO1-tp53 + MO2-atp6v0a1a ZDB-PUB-140513-29; (endosome immature) ir937Tg + MO1-tp53 + MO2-atp6v0a1a ZDB-PUB-140513-29
- cdx4 (caudal type homeobox 4): (mislocalised posteriorly) cdx4<hi2188aTg/hi2188aTg> ZDB-PUB-080226-20
- chd7 (chromodomain helicase DNA binding protein 7): (decreased amount) TU + MO8-chd7 ZDB-PUB-160716-5
- colec11 (collectin subfamily member 11): (mislocalised) ba2Tg + MO1-colec11 + MO2-colec11 ZDB-PUB-110131-7; (mislocalised) WT + MO1-colec11 + MO2-colec11 ZDB-PUB-110131-7
- ctr9 (CTR9 component of Paf1/RNA polymerase II complex): (absent) ctr9<zy13/zy13> ZDB-PUB-130118-3; (decreased amount) WT + MO1-ctr9 ZDB-PUB-070907-8
- dhrs9 (dehydrogenase/reductase 9): (decreased amount) AB + MO1-dhrs9 ZDB-PUB-130309-4
- dicer1 (dicer 1, ribonuclease III): (apoptotic process increased occurrence) vu234Tg + MO1-dicer1 ZDB-PUB-190308-12
- dmxl2 (Dmx like 2): (early endosome increased size) ir937Tg + MO1-dmxl2 + MO1-tp53 ZDB-PUB-140513-29; (early endosome increased amount) ir937Tg + MO1-dmxl2 + MO1-tp53 ZDB-PUB-140513-29; (aggregated) ir937Tg + MO1-dmxl2 + MO1-tp53 ZDB-PUB-140513-29; 10 more
- ednraa (endothelin receptor type Aa): (cell population proliferation increased occurrence) ednraa<tj262/tj262>; ba74Tg; tud107Tg ZDB-PUB-190228-7
- erbb3b (erb-b2 receptor tyrosine kinase 3b): (decreased amount) erbb3b<wpr2e2/wpr2e2> ZDB-PUB-080602-12; (position) erbb3b<st48/st48> ZDB-PUB-080707-10; (position) erbb3b<st48/st48>; ba2Tg/+ ZDB-PUB-080707-10
- fn1a (fibronectin 1a): (spatial pattern) fn1a<tl43c/tl43c> (AB/TU) ZDB-PUB-220623-10; (decreased distribution) fn1a<tl43c/tl43c> (AB/TU) ZDB-PUB-220623-10
- fut8a (fucosyltransferase 8a (alpha (1,6) fucosyltransferase)): (position) AB + MO1-fut8a ZDB-PUB-101115-20
- h2az2a (H2A.Z variant histone 2a): (decreased amount) ba2Tg + MO1-h2az2a ZDB-PUB-200227-2
- ip6k2a (inositol hexakisphosphate kinase 2a): (decreased amount) WT + MO1-ip6k2a ZDB-PUB-101101-11; (position) WT + MO1-ip6k2a ZDB-PUB-101101-11
- masp1 (MBL associated serine protease 1): (mislocalised) ba2Tg + MO1-masp1 + MO2-masp1 ZDB-PUB-110131-7; (mislocalised) WT + MO1-masp1 + MO2-masp1 ZDB-PUB-110131-7
- meis3 (myeloid ecotropic viral integration site 3): (cell population proliferation decreased process quality) ba2Tg + MO1-meis3 ZDB-PUB-150912-13
- mir1-1 (microRNA 1-1): (decreased distribution) mir1-1<zf3464/zf3464> (TU) ZDB-PUB-210309-7; (apoptotic process increased process quality) mir1-1<zf3464/zf3464> (TU) ZDB-PUB-210309-7
- mych (myelocytomatosis oncogene homolog): (decreased amount) AB + MO1-mych ZDB-PUB-080501-11; (decreased amount) AB + MO1-mych + MO2-mych ZDB-PUB-080501-11; (decreased amount) AB + MO2-mych ZDB-PUB-080501-11
- paf1 (PAF1 homolog, Paf1/RNA polymerase II complex component): (absent) paf1<z24/z24> ZDB-PUB-191201-2
- pax3a (paired box 3a): (delaminated) WT + MO3-pax3a ZDB-PUB-080422-3
- plod3 (procollagen-lysine, 2-oxoglutarate 5-dioxygenase 3): (lacks parts or has fewer parts of type neural crest cell filopodium) plod3<tv205a/tv205a> ZDB-PUB-130201-27; (lacks parts or has fewer parts of type neural crest cell filopodium) plod3<tv205a/tv205a>; ml2Tg; vu234Tg ZDB-PUB-130201-27
- pnn (pinin, desmosome associated protein): (decreased amount) WT + MO1-pnn ZDB-PUB-120727-18; (decreased amount) WT + MO2-pnn ZDB-PUB-120727-18
- pnpo (pyridoxamine 5'-phosphate oxidase): (mislocalised) nz4Tg + MO1-pnpo ZDB-PUB-191017-6
- prickle1a (prickle homolog 1a): (spatial pattern) prickle1a<ch105/ch105>; vu234Tg ZDB-PUB-190206-15; (cellular adhesivity) prickle1a<ch105/ch105> ZDB-PUB-190206-15
- prickle1b (prickle homolog 1b): (spatial pattern) prickle1b<fh122>; vu234Tg ZDB-PUB-190206-15; (cellular adhesivity) prickle1b<fh122/fh122> ZDB-PUB-190206-15
- psen1 (presenilin 1): (decreased amount) WT + MO3-psen1 ZDB-PUB-090706-9
- psen2 (presenilin 2): (decreased amount) WT + MO2-psen2 ZDB-PUB-090706-9
- radil (Ras association and DIL domains): (mislocalised) WT + MO1-radil ZDB-PUB-070827-2; (decreased amount) WT + MO1-radil ZDB-PUB-070827-2
- rtf1 (RTF1 homolog, Paf1/RNA polymerase II complex component): (decreased amount) WT + MO1-rtf1 ZDB-PUB-070907-8; (decreased amount) rtf1<kt641/kt641> ZDB-PUB-070907-8
- sh3pxd2aa (SH3 and PX domains 2Aa): (increased amount) WT + MO1-sh3pxd2aa ZDB-PUB-110803-32
- snw1 (SNW domain containing 1): (decreased amount) WT + MO1-snw1 ZDB-PUB-110317-8
- sox10 (SRY-box transcription factor 10): (decreased amount) sox10<tw2/tw2> ZDB-PUB-000201-29; (decreased amount) sox10<tw11/tw11> ZDB-PUB-000201-29; (apoptotic) sox10<t3/t3> ZDB-PUB-011109-12; 1 more
- sox32 (SRY-box transcription factor 32): (mislocalised) sox32<ta56/ta56> ZDB-PUB-001017-2
- specc1lb (sperm antigen with calponin homology and coiled-coil domains 1-like b): (cell population proliferation decreased occurrence) zf393Tg + MO2-specc1lb ZDB-PUB-141031-3
- tbx1 (T-box transcription factor 1): (decreased amount) WT + MO3-tbx1 ZDB-PUB-140116-10
- vwa1 (von Willebrand factor A domain containing 1): (cell growth decreased rate) ioz16Tg + MO1-vwa1 + MO4-tp53 ZDB-PUB-201006-3
- wnt8a (wingless-type MMTV integration site family, member 8a): (morphology) WT + MO1-wnt8a ZDB-PUB-100806-22
- zic2b (zic family member 2 (odd-paired homolog, Drosophila) b): (cellular quality) WT + MO2-zic2b ZDB-PUB-130610-54

Further genes annotated to more specific terms (35):
- alx1 (ALX homeobox 1)
- b4galt7 (beta-1,4-galactosyltransferase 7)
- bmp7a (bone morphogenetic protein 7a)
- cep41 (centrosomal protein 41)
- disp1 (dispatched RND transporter family member 1)
- dzip1 (DAZ interacting zinc finger protein 1)
- eif3ba (eukaryotic translation initiation factor 3, subunit Ba)
- foxe1 (forkhead box E1)
- foxh1 (forkhead box H1)
- fscn1a (fascin actin-bundling protein 1a)
- gli1 (GLI family zinc finger 1)
- gli2a (GLI family zinc finger 2a)
- hcfc1b (host cell factor C1b)
- kitlga (kit ligand a)
- lef1 (lymphoid enhancer binding factor 1)
- lrp5 (low density lipoprotein receptor-related protein 5)
- mecom (MDS1 and EVI1 complex locus)
- med13b (mediator complex subunit 13b)
- mmp17b (matrix metallopeptidase 17b)
- nrarpa (NOTCH regulated ankyrin repeat protein a)
- pappa2 (pappalysin 2)
- pard3ab (par-3 family cell polarity regulator alpha, b)
- pbx4 (pre-B-cell leukemia transcription factor 4)
- polr1a (RNA polymerase I subunit A)
- polr1b (RNA polymerase I subunit B)
- prdm16 (PR domain containing 16)
- smad5 (SMAD family member 5)
- tapt1b (transmembrane anterior posterior transformation 1b)
- tln1 (talin 1)
- tp53 (tumor protein p53)
- vgll2a (vestigial-like family member 2a)
- wnt11f2 (wnt 11, family member 2)
- wnt9a (wingless-type MMTV integration site family, member 9A)
- yap1 (Yes1 associated transcriptional regulator)
- zfhx4 (zinc finger homeobox 4)

Identifier: ZFA:0009165
Synonyms: neural crest cells
Parent terms: is a anatomical entity; is a embryonic cell; part of neural crest
Child terms with annotated genes: premigratory neural crest cell (2); cranial neural crest cell (34); trunk neural crest cell (11)
